Transcription factor: ETS1 (ETS proto-oncogene 1, transcription factor)
Species: Homo sapiens
Database: ChEA3 tissue library, upper GI
Content: genes co-expressed with the factor in samples of this tissue

Co-expressed genes (300):
MAT2A ADAMTS15 EIF4G2 LAMC1 IGF2R EPAS1 PCDHGC5 DDX39B MAPKAPK2 NRROS APP KDR ADAM9 LAMB1 RP11-231C18.3 RBMX PTPRB COL4A1 ACP2 CTNNB1 AGTR1 KRT8P39 TGFBR2 YWHAZP3 RP11-320L11.2
ITGAV PODXL C3 NOP56 MCL1 AP2B1 HRCT1 VMP1 UBAP2L EIF4A1 IGHV3-13 SEC61A1 USP44 BLTP2 ACTN1 FLNB FBXL14 PGAM4 DLST BIRC6 ADD1 PACSIN2 ATP2B4 OPN1SW RAB43P1
DNAJC19P9 AOX1 MOGS SPTAN1 LAMA2 GIMAP8 RP5-972B16.2 IL7R RP11-887P2.3 ASIP ABTB2 DDX5 BIVM-ERCC5 SLC39A14 AP000654.5 SERPINA3 FKBP4P6 DYNLL1P3 RANBP1 SLC45A3 BCAR3 RP11-544O24.2 CTAGE9 FAM168B RP5-1119A7.11
YME1L1P1 BDH2P1 UBR4 RP11-972K6.1 GGT1 IL4R TAF5L F8 RP11-261C10.8 MAP2K4 SYS1-DBNDD2 EFCAB14 SPTBN1 GANAB RP11-64B16.2 HUWE1 TRO ZC3H7B CDON BANF1P3 THBS1 RP11-701H24.9 RP11-1217F2.9 FEM1B BLTP3A
EEF1GP1 CHIA LRP1 TRANK1 RABGGTB DOCK2 NT5E RP11-760D2.13 SUDS3P1 PCDHGA12 AC009065.1 ACP5 A2M LCP1 MTRNR2L4 MGAT5 MCM9 ELK4 ADGRF5 IL24 LRPPRC RP11-849F2.10 PTPRJ ARPC3P1 KLF13
ITPRID2 PRPF8 DKC1 ATP2A2 ABCC4 NOP58 DCHS1 CDC42BPB RNF169 BCL7B TNPO1 HYOU1 RP11-162P23.2 OSMR CPA3 ADPRH ZNF768 CEMIP2 IL13RA1 ACOX1 CLEC4G SRSF5 CSKMT MRC1 COL4A2
HPS6 SUSD1 RPL4 CD93 UBAP2 C4B_2 SCARA5 DGCR8 IFRD2 ANKRD33B SNX19 TRRAP ZFYVE9 PCNX1 DOCK5 TNFSF12-TNFSF13 CTSG CLTC FZD9 AMBRA1 SEC16A NEDD8-MDP1 TAF15 PRSS23 ADCY9
GNS DDX3Y SIAE DDX3X IGHV3-74 GBP2 LIPJ TCAF1P1 MTCO3P22 DPP9 KPNA4 NOP53 UTP20 MAGED4 ZYX NID2 ZHX3 ZNF638 FAT1 ZNF354B MT1JP SPG11 RALGAPA2 LIFR WDR1
KIF13A HLA-E TRAF1 PHB2 RPL4P5 RAPGEF1 LONRF1 TEK PNPLA6 CAB39 INSRR LIF EEF2 SLC43A3 TPM4 ADGRA3 ABHD2 SMYD1 MFHAS1 RP11-343C2.11 SLC1A7 PFKFB2 AEN EIF4EBP2 CPD
RTL1 MED13L CHPF2 VASP CSNK2A3 HDLBP NLRC5 GATA2 AC007318.5 PARP14 RUSF1 ITGA5 TXNDC11 TM2D1 NR2C2 AZGP1 USP24 CCAR1 ZNF75A LNPEP PNRC2P1 HECTD1 AMFR SACK1A LAMA3
DENND1C COX20P1 CTD-3105H18.16 ITGB1 ADCY3 SETX MUS81 GNL3 HSPA8 RP11-760D2.7 CTD-2192J16.24 TAPBP CD163 FMN1 NPLOC4 SH3BP4 CSDE1 TOP2B KRT18P4 MYH9 UBE3C UGGT1 PKP4 HSPG2 ADAMTS9
KMT2D FERMT3 UTY DYNC1H1 EDEM1 CTSZ TMC5 ADAM15 TRIP12 RP3-354N19.3 RANBP2 COL12A1 TJP1 SLC36A1 SCAND3 KL CRYBG3 GNB1 MUL1 TRAM1 FURIN RPL23A RPL6P27 NXPH3 MYO1C
